# Bexarotene

Organism: Homo sapiens
Source: DSigDB
Evidence: approved drug, PubChem bioassay activity

Targets (12):
- USP1 (ubiquitin specific peptidase 1): Potency 22.3872 uM
- ESR1 (estrogen receptor 1): Potency 3.7578 uM; Ratio Potency (uM) 10.9622 uM; Potency 17.3739 uM; ER Potency (uM) 18.8336 uM
- TP53 (tumor protein p53): Potency 21.6899 uM
- KAT2A (lysine acetyltransferase 2A): Potency 6.3096 uM
- RXRB (retinoid X receptor beta)
- HSPB1 (heat shock protein family B (small) member 1): Ratio Potency (uM) 21.13 uM
- BLM (BLM RecQ like helicase): Potency 68.0496 uM
- CYP19A1 (cytochrome P450 family 19 subfamily A member 1): Potency 61.1306 uM
- RXRA (retinoid X receptor alpha): EC50 0.0027 uM; Kd 0.014 uM; Ki 0.021 uM; Kd 0.026 uM
- NR3C1 (nuclear receptor subfamily 3 group C member 1): Potency 9.77 uM
- RXRG (retinoid X receptor gamma): Ki 0.075 uM
- PPARG (peroxisome proliferator activated receptor gamma)
